# protein-glutamate O-methyltransferase activity

Organism: Sus scrofa
Source: Gene Ontology annotations
Aspect: molecular function
Evidence codes: IEA electronic annotation

Catalysis of the reaction: S-adenosyl-L-methionine + protein L-glutamate = S-adenosyl-L-homocysteine + protein L-glutamate 5-methyl ester; this reaction is the methylation of peptidyl-L-glutamate to form peptidyl-L-glutamate 5-methyl ester.

Genes annotated directly (1):
- DCPH1 (damage control phosphatase 1): enables, IEA

Identifier: GO:0008983
Synonyms: protein glutamate O-methylase activity; protein glutamate O-methyltransferase activity
Parent terms: is a S-adenosylmethionine-dependent methyltransferase activity; is a protein carboxyl O-methyltransferase activity
